Organism: Homo sapiens
Source: Harmonizome dataset COMPARTMENTS Curated Protein Localization Evidence Scores
Set type: cellular component
Association: protein-cellular component associations by integrating evidence from manual literature curation
Measurement: association by literature curation

Genes (147):
NDUFB3 NDUFA1 NDUFA8 NDUFA9 COA1 COA3 NNT MT-ATP8 MFF ZFYVE1 BNIP3 ATP5MG NDUFS1 NDUFA3 NDUFA2 NDUFB2 NDUFB1 SMDT1 NDUFV2 MCU COX18 COX15 TMEM70 NDUFA6 NDUFA7
COXFA4 NDUFA5 NDUFS2 NDUFS3 NDUFS4 TIMM21 ABCB10 NDUFV3 NDUFV1 MCUR1 SLC25A6 ACSL4 MCUB STX17 NDUFB11 NDUFB10 ETFDH ATP5PB TIMM10 NDUFS5 NDUFS6 NDUFS7 NDUFS8 DMPK COX6B2
NDUFA10 TMEM11 MUL1 NDUFC1 NDUFC2 NDUFAB1 SLC8B1 ATP5F1C ATP5F1E ATP5F1D NDUFA11 NDUFA12 NDUFA13 CANX FUNDC1 OPA1 ATP5MF NDUFAF5 ATP5F1B ATP5PO ATP5PD ABCB6 GDAP1 LRRK2 OXA1L
FIS1 RHOT1 RHOT2 ATP5F1A ATP5PF ATP5ME NDUFAF1 NDUFB9 NDUFB5 TOMM5 NDUFB4 MICU1 NDUFB7 TOMM20 NDUFB8 NDUFB6 TOMM7 PPOX IMMP2L SDHD ATP5MC3 MGARP PINK1 ATP5MC2 L2HGDH
TOMM22 TOMM40 SDHB TAMM41 SDHC MFN2 TIMM50 ATP5MK TOMM70 CPT1A BCS1L UQCRB TIMM17A ATP5MC1 ATP5MJ SDHA TIMM23 COX4I2 SURF1 UQCRC1 TIMM17B UQCRH BAK1 SAMM50 CYP11A1
COX7B2 COX7B UQCRC2 UQCR10 UQCRFS1 LYN COX7A2L SOX10 SYNJ2BP ARMCX3 TOMM20L COX6A2 PAM16 BID STAR COX7A2 COX7A1 ATP5F1EP2 TOMM6 SARM1 TIMM23B COX6A1

Set: mitochondrial membrane part
Any constituent part of a mitochondrial membrane, either of the lipid bilayers that surround the mitochondrion and form the mitochondrial envelope. (Gene Ontology, GO_0044455)
